Organism: Mus musculus
Source: miEAA, GO Annotations indirect mature

microRNAs (10):
- mmu-miR-190a-5p
- mmu-miR-1199-5p
- mmu-miR-124-3p
- mmu-miR-9-5p
- mmu-miR-365-3p
- mmu-miR-425-5p
- mmu-miR-34b-5p
- mmu-miR-541-5p
- mmu-miR-3065-5p
- mmu-miR-7b-5p

microRNA set: membrane repolarization (GO:0086009)
